Organism: Homo sapiens
Source: miEAA, NPInter precursor

microRNAs (1):
- hsa-mir-6838

microRNA set: FKBP10
